# cellular response to hydroxyurea

Organism: Xenopus laevis
Source: Gene Ontology annotations
Aspect: biological process
Evidence codes: IEA electronic annotation; ISS sequence or structural similarity

Any process that results in a change in state or activity of a cell (in terms of movement, secretion, enzyme production, gene expression, etc.) as a result of a hydroxyurea stimulus.

Genes annotated directly (2):
- ddi2.L (DNA damage inducible 1 homolog 2 L homeolog): acts upstream of or within, ISS; IEA
- ddi2.S (DNA damage inducible 1 homolog 2 S homeolog): acts upstream of or within, IEA

Identifier: GO:0072711
Synonyms: cellular response to HU
Parent terms: is a response to hydroxyurea; is a cellular response to nitrogen compound
